# secondary palate development

Organism: Danio rerio
Source: Gene Ontology annotations
Aspect: biological process
Evidence codes: ISS sequence or structural similarity

The biological process whose specific outcome is the progression of the secondary palate from an initial condition to its mature state. This process begins with the formation of the structure and ends with the mature structure. The secondary palate is the part of the palate formed from the fusion of the two palatine shelves, extensions of the maxillary prominences.

Genes annotated directly (1):
- wnt11f2 (wnt 11, family member 2): involved in, ISS

Further genes annotated to more specific terms (1):
tbx1

Identifier: GO:0062009
Parent terms: is a roof of mouth development
Child terms with annotated genes: soft palate development (1)
